Organism: Homo sapiens
Source: HGNC gene groups

Members (3):
- XTBD1 (XRN2 binding domain containing 1)
- NKRF (NFKB repressing factor)
- CDKN2AIP (CDKN2A interacting protein)

Gene group: XTBD family
The XTBD domain folds into a globular four-helix bundle (H1-H4) connected by three loops (L1-L3). H1-H3 form an antiparallel helical array and H4 folds back on top of H2 and H3 at a 90degree angle. The four-helical bundle is mainly stabilized by hydrophobic helix-helix interactions together with additional polar interactions between side chains located on neighbouring helices. The four-helix bundle of XTBD represents a structurally unique arrangement for XRN2 binding. References: PMID:34483148.
Identifier: HGNC group 3653
